Organism: Homo sapiens
Source: Enrichr library BioPlex 2017
Set type: proteins that physically interact with the named protein or belong to its complex
Resource: http://bioplex.hms.harvard.edu/

Genes (23):
- ACADVL (acyl-CoA dehydrogenase very long chain)
- ACP3 (acid phosphatase 3)
- CALHM4 (calcium homeostasis modulator family member 4)
- CALML3 (calmodulin like 3)
- CRYBG1 (crystallin beta-gamma domain containing 1)
- DSG4 (desmoglein 4)
- DUSP14 (dual specificity phosphatase 14)
- GPNMB (glycoprotein nmb)
- HEPHL1 (hephaestin like 1)
- LGALS3 (galectin 3)
- LRRC15 (leucine rich repeat containing 15)
- LYG2 (lysozyme g2)
- NEU2 (neuraminidase 2)
- PADI3 (peptidyl arginine deiminase 3)
- PKP3 (plakophilin 3)
- PLBD1 (phospholipase B domain containing 1)
- PLCD1 (phospholipase C delta 1)
- PROCR (protein C receptor)
- S100A3 (S100 calcium binding protein A3)
- SELENBP1 (selenium binding protein 1)
- SERPINB5 (serpin family B member 5)
- TRIM29 (tripartite motif containing 29)
- VSIG8 (V-set and immunoglobulin domain containing 8)

Gene set: IL31RA
